axial cellular bud site selection
Saccharomyces cerevisiae S288C, Gene Ontology annotations

The process of defining the next site of bud emergence adjacent to the last site of bud emergence on a budding cell.

Identifier: GO:0007120
Synonyms: axial bud site selection
Parent terms: is a cellular bud site selection; is a cell budding
Aspect: biological process
Evidence codes: IBA biological aspect of ancestor; IMP mutant phenotype

Genes annotated directly (15):
- RGA1 (GTPase-activating protein RGA1): involved in, IMP PMID:29074565
- AXL2 (Axl2p): involved in, IMP PMID:8846915
- RSR1 (Ras family GTPase RSR1): involved in, IMP PMID:20587777
- BUD2 (GTPase-activating protein BUD2): involved in, IMP PMID:2065354; IMP PMID:22558355
- ERV14 (cornichon family protein): involved in, IMP PMID:9732282
- NBA1 (Nba1p): involved in, IMP PMID:29074565
- RAX2 (Rax2p): involved in, IMP PMID:29074565; IBA
- BUD4 (Bud4p): involved in, IMP PMID:22553209; IBA
- BUD3 (Bud3p): involved in, IMP PMID:2065354
- AXL1 (Axl1p): involved in, IMP PMID:7990931
- BUD5 (Ras family guanine nucleotide exchange factor BUD5): involved in, IMP PMID:1905981; IBA
- PAN1 (actin cytoskeleton-regulatory complex protein PAN1): involved in, IMP PMID:8756649
- RAX1 (Rax1p): involved in, IMP PMID:29074565
- NIS1 (Nis1p): involved in, IMP PMID:29074565
- PEF1 (Pef1p): involved in, IMP PMID:17640275
